Organism: Homo sapiens
Source: miEAA, miRPathDB GO Biological process mature

microRNAs (9):
hsa-let-7c-5p, hsa-miR-138-5p, hsa-miR-200c-3p, hsa-miR-30b-5p, hsa-miR-30c-5p, hsa-miR-30d-5p, hsa-miR-30e-5p, hsa-miR-490-5p, hsa-miR-5007-3p

microRNA set: positive regulation of amyloid-beta formation
